# NR1I2 (nuclear receptor subfamily 1 group I member 2)

Organism: Homo sapiens
Source: ChEA3 tissue library, osteoblast
Content: genes co-expressed with the factor in samples of this tissue

Co-expressed genes (300):
FTOP1, SEPTIN3, RP1-28C20.1, C19orf84, OR7E46P, SLIT1, HSD17B1, TCF21, XRCC6P3, VWA3A, GRAPL, SULT2B1, PEX11A, RP11-460B17.1, RP11-795A2.2, MMP27, RMND5B, GUCY2D, SFTPA2, NPC1L1, ZNF385A, GPS2P2, STEEP1, RBPMS2P1, PLD6,
WBP2NL, LAMC3, GRHL1, KRTAP10-4, PRR36, RASSF5, ALG1L15P, LY6G5C, RPAP1, PHB1P4, RP11-203F10.1, RP11-497J7.4, GRPEL2P2, KRT18P9, RP11-48L13.1, NOP9, AC092570.3, RSPH6A, KRT42P, CHEK2P2, TTBK1, RNF114, RP11-302F12.2, SPMIP9, SEMA4D,
MIP, SUOX, OR4D8P, SLC25A5P9, GAL3ST4, RP11-126O22.4, SPCS2P1, CIMIP1, KRT127P, SLC44A4, PWWP2AP1, OPN1MW, KLK1, MS4A8, ZNF219, MFSD6L, EXPH5, TARS2, DRD5P2, MYO1A, FOXN1, OR56A7P, OR6C74, RP11-285M22.2, RP11-583F24.5,
PLEKHB1, RP4-613B23.5, FMOD, SLC15A3, SLC47A1, MAG, CLMN, IFNL1, KRT2, OR8B10P, MREG, HPN, NBPF3, PPP4R4, IGFL1P2, VPS11, RPL19P20, OR8A1, LTA, HAPLN2, PCED1CP, RP5-875O13.6, CTB-47B8.5, ECH1, FBXW10,
OR5A1, ANKRD33, PITPNM1, ZFYVE19, TSPYL3, GALNTL6, NEUROG1, RP11-15E1.6, UBOX5, SAMHD1, CACNA1S, CSF3R, MYO7A, FCHO1, SRMP1, MEP1AP4, OR51A10P, RP11-63K6.5, DUOX2, DMTN, ACE3P, GOLGA2P4, AMDHD1, MROH8, FA2H,
AKR1B1, XKR7, PLCH1, LHFPL4, OXER1, EFCC1, ATP1B2, SHISAL2B, RP11-126M14.1, SSU72L2, HTR1D, DDX39AP1, CDH16, KLF18, ST13P2, IDH2, SLC38A4, ABCF1, FGD5P1, IL22RA1, TRIM26, REXO1L12P, SSX3, CH17-248H7.3, ADAD1,
RP11-498E11.2, AGXT2, INPP1, SLC2A7, PAF1, CD82, KRT84, C8B, FXYD1, GRPR, MAST1, RP11-566K19.5, ILRUN, RP11-613G13.1, CFC1, H1-0, PDILT, ACTN4P2, RP11-216M21.9, OFCC1, ST6GALNAC6, RP11-374M1.11, AQP2, OR13J1, AQP3,
FOXRED2, IFI6, ZNF80, IFITM1, AOC3, RP11-12A2.1, CLEC4G, MRGPRD, CD34, SDR42E2, SHE, ALLC, ATP13A5, AIFM2, TNFSF14, UCN3, OTOP1, CARD11, CCL24, TRARG1, RP11-435I3.1, SHF, SLC19A3, SLC52A1, SLC22A7,
KIR2DL3, INAVA, RPL7AP33, SYT17, GOLGA2P6, PELP1, KCNC1, CUTC, CTB-31N19.2, PCARE, AC092568.1, FAM32BP, SLC17A3, GH1, CFAP91, SLC47A2, GAGE2A, KCNH5, CNN2P8, CFB, INPP5D, MED9, RTBDN, ZSWIM5P3, PLA2G4E,
TCP11X1, MTCH1, CTAGE14P, CTBP2P3, HMHB1, BORCS8-MEF2B, ATP6AP1L, OR4N1P, PRAMEF11, RETNLB, CT45A5, OR2AT1P, CKBP1, OR51C1, UNC45A, PRSS59P, RP11-158M2.6, AP1M1, CALML3, SALL1P1, KIAA0930, HPCA, SLC40A1, AC079325.5, AP006294.2,
C10orf120, CTD-3187F8.12, CYB5AP4, GLT6D1, KRTAP19-4, NMNAT1P2, NMS, OPN1MW3, OR4K6P, OR56A3, OR7A10, PRSS38, RARRES2P3, RP11-112L18.1, RP11-447E20.1, RP11-53M11.5, RP11-548K12.9, SLC2AXP1, SPINT3, IFNL4, LPA, PDE1B, PRR21, IGLL5, AC007163.1,
SLC25A18, GOT1L1, OR10G3, CYP17A1, TMC5, ORM2, LGALS9C, HM190170.1, AHCYP5, MTUS2, ENPP7, ACTL6B, TMEM91, FAHD2CP, CYP4F23P, OR2T3, SLC4A1APP2, TAS1R2, CEACAM18, RP11-528A10.1, CLEC4M, DNAAF19, HTR1E, HOXB1, TTLL8
